Organism: Rattus norvegicus
Source: miEAA, GO Annotations indirect mature

microRNAs (6):
- rno-miR-124-3p
- rno-miR-223-3p
- rno-miR-23a-3p
- rno-miR-290
- rno-miR-34a-5p
- rno-miR-500-3p

microRNA set: GABA-ergic synapse (GO:0098982)
